# intellectual developmental disorder, autosomal dominant 57

Organism: Homo sapiens
Source: GenCC gene-disease validity submissions

Genes (1):
- TLK2 (tousled like kinase 2): definitive (autosomal dominant, Ambry Genetics); strong (autosomal dominant, Illumina) PMID:26931568 PMID:27479843; strong (autosomal dominant, Labcorp Genetics (formerly Invitae)) PMID:23911319 PMID:25849321; strong (semidominant, PanelApp Australia) PMID:23911319 PMID:27479843; 2 more

Identifier: MONDO:0054837
